# Prominent nasolabial fold

Organism: Homo sapiens
Source: DisGeNET, all sources
Class: Finding

Score 0.1 to 0.3 (6):
ATP6V1A ATP6V1E1 NF1 TNNI2 USP9X ATP6V0A2

UMLS: C1866487
